GO term: norepinephrine biosynthetic process
Species: Bos taurus
Database: Gene Ontology annotations
Description: The chemical reactions and pathways resulting in the formation of norepinephrine, a hormone secreted by the adrenal medulla, and a neurotransmitter in the sympathetic peripheral nervous system and in some tracts in the central nervous system. It is also the demethylated biosynthetic precursor of epinephrine.
Identifier: GO:0042421
Synonyms: levarterenol biosynthesis; levarterenol biosynthetic process; noradrenaline biosynthesis; noradrenaline biosynthetic process; norepinephrine anabolism; norepinephrine biosynthesis
Parent terms: is a norepinephrine metabolic process; is a catecholamine biosynthetic process
Aspect: biological process
Evidence codes: IBA biological aspect of ancestor; IEA electronic annotation; ISS sequence or structural similarity

Genes annotated directly (4):
- DBH (dopamine beta-hydroxylase): involved in, ISS; IBA; IEA
- GATA3 (GATA binding protein 3): involved in, ISS
- INSM1 (INSM transcriptional repressor 1): involved in, ISS
- TH (tyrosine hydroxylase): involved in, IEA; IBA
